Organism: Xenopus tropicalis
Source: Gene Ontology annotations
Aspect: biological process
Evidence codes: IEA electronic annotation

Genes annotated directly: acts upstream of or within, IEA (5):
- tnnt2 (troponin T2, cardiac type)
- adra1b (adrenoceptor alpha 1B)
- tnnt3 (troponin T3, fast skeletal type)
- adra1a (adrenoceptor alpha 1A)
- tnnt1 (troponin T1, slow skeletal type)

Further genes annotated to more specific terms (19):
- obscn (obscurin, cytoskeletal calmodulin and titin-interacting RhoGEF)
- edn3 (endothelin-3)
- fkbp1a (FKBP prolyl isomerase 1A)
- atp2a2
- fkbp1b (FKBP prolyl isomerase 1B)
- edn1 (endothelin 1)
- chrm3 (cholinergic receptor, muscarinic 3)
- strit1 (small transmembrane regulator of ion transport 1)
- adra2c (adrenoceptor alpha 2C)
- casq1 (calsequestrin 1)
- adrb2 (adrenoceptor beta 2)
- ttn (titin)
- setd3 (SET domain containing 3, actin N3(tau)-histidine methyltransferase)
- chrm2 (cholinergic receptor, muscarinic 2)
- tnni3k (TNNI3 interacting kinase)
- rnf207 (ring finger protein 207)
- nmu (neuromedin U)
- edn2 (endothelin 2)
- casq2 (calsequestrin 2)

GO term: regulation of muscle contraction
Any process that modulates the frequency, rate or extent of muscle contraction.
Identifier: GO:0006937
Parent terms: is a regulation of muscle system process
Regulates: regulates muscle contraction
Child terms with annotated genes: regulation of smooth muscle contraction (9); regulation of striated muscle contraction (12); positive regulation of muscle contraction (7)
